Organism: Aspergillus nidulans FGSC A4
Source: Gene Ontology annotations
Aspect: biological process
Evidence codes: IEA electronic annotation

Genes annotated directly (1):
- ANIA_01237 (recombinase RAD51): involved in, IEA

Further genes annotated to more specific terms (2):
- aof2 (putative lysine-specific histone demethylase Aof2)
- ANIA_03619 (MRX complex DNA-binding subunit)

GO term: mating type switching
The conversion of a single-cell organism from one mating type to another by the precise replacement of a DNA sequence at the expressed mating type locus with a copy of a sequence from a donor locus.
Identifier: GO:0007533
Parent terms: is a mating type determination; is a reproductive process in single-celled organism
Child terms with annotated genes: gene conversion at mating-type locus (1); mating-type locus imprinting (1)
